# MOLT4 HAEMATOPOIETIC AND LYMPHOID TISSUE

Organism: Homo sapiens
Source: Enrichr library Cancer Cell Line Encyclopedia
Set type: genes highly expressed in a cancer cell line relative to other lines
Resource: https://portals.broadinstitute.org/ccle/home

Genes (203):
SEPTIN1, ADA, ADAMTS17, ADGRF3, AIF1, ALDH1A2, ARFGAP1, ARHGAP19-SLIT1, ARMH1, ARPP21, ATP6AP1L, BCL11B, BCORP1, C14orf39, C17orf67, C21orf58, C9orf78, CARMIL2, CASC15, CASP2, CCDC61, CCR9, CD1A, CD1B, CD1C,
CD1D, CD1E, CD2, CD247, CD3D, CD3E, CD3G, CD5, CD84, CD8A, CD96, CDKN2D, CDPF1, CELA3A, CEP85L, CFTR, CHI3L2, CHRNA9, CXorf65, CYMP, DHX35, DNAH17, DNTT, ENPEP, ERG,
EWSR1, EXOSC9, FAM209A, FAM209B, FAM76A, FYB1, GIMAP1, GIMAP6, GIMAP7, GNMT, GPR174, GRAP, GRAP2, H1-3, H3C7, HHIP, ICOS, IGHV1-69, IGHV4-34, IKZF1, IKZF2, IL2, IL4, IRX4, ITK,
ITM2A, JAKMIP1, KCNRG, KRTAP4-11, LARP7, LAT, LATS1, LCK, LCT, LDLRAD4, LEF1, LIMS2, LIN54, LINC00528, LINC02693, LOC100129597, LOC100129961, LOC100130503, LOC100132707, LOC100287598, LOC100329135, LOC100505491, LOC100505920, LOC100507111, LOC100507600,
LOC147670, LOC150577, LOC284551, LOC285463, LOC285547, LOC286177, LOC389043, LOC400680, LOC646576, LOC728606, LOC728743, LOC79015, LPAR6, LRTM3, LZTFL1, MAL, MED12L, MFAP4, MGC16142, MIR29C, MRPL2, MRPS18C, MYO7B, NDST3, NEU3,
NINJ2, NKAIN4, NOTCH1, NRDE2, NREP, OGN, OMD, OTUD4, PAGE5, PDE6B, PECAM1, PEX5L, PHF5A, PLCL1, PRKCQ, PRMT7, PTTG2, PVRIG, RAG1, RAG2, RBL1, RBM33, RBX1, RCBTB2, RGL4,
RGMA, RHOH, RNASEH2B, RPP30, SCAI, SERHL2, SGO1, SH2D1A, SIVA1, SIX6, SLA2, SLC7A3, SLIT1, SMIM43, SNRNP48, STAT5A, SVOPL, TAL1, TAS2R50, TBC1D10C, TBCD, TCF7, TENM1, TESPA1, TFDP2,
THAP9, THEMIS, TMIGD2, TNRC6C, TRAF3IP2-AS1, TRAT1, TRBC2, TSHR, UBASH3A, UMODL1, USP20, USP44, USP49, VPREB1, WDR6, YWHAH-AS1, ZAP70, ZBTB49, ZC3H12B, ZGRF1, ZKSCAN8, ZNF154, ZNF22-AS1, ZNF3, ZNF354C,
ZNF549, ZNF583, ZNHIT3
